Organism: Homo sapiens
Source: Probes & Drugs

Targets (4):
- KDM4E (lysine demethylase 4E): biochemical pActivity 4.4
- L3MBTL1 (L3MBTL histone methyl-lysine binding protein 1): biochemical pActivity 5.35
- MAPK1 (mitogen-activated protein kinase 1): biochemical pActivity 5.6
- SMN1 (survival of motor neuron 1, telomeric): biochemical pActivity 8.49

Compound: WAY-304036
